# definitive erythrocyte differentiation (GO:0060318)

Organism: Mus musculus
Source: miEAA, GO Annotations indirect mature

microRNAs (25):
- mmu-let-7b-5p
- mmu-miR-1199-5p
- mmu-miR-1264-3p
- mmu-miR-136-5p
- mmu-miR-15a-5p
- mmu-miR-181a-5p
- mmu-miR-181b-5p
- mmu-miR-181c-5p
- mmu-miR-181d-5p
- mmu-miR-21a-5p
- mmu-miR-3069-3p
- mmu-miR-3095-3p
- mmu-miR-324-3p
- mmu-miR-329-3p
- mmu-miR-340-5p
- mmu-miR-362-3p
- mmu-miR-370-3p
- mmu-miR-377-3p
- mmu-miR-378a-3p
- mmu-miR-466f-3p
- mmu-miR-466i-3p
- mmu-miR-543-3p
- mmu-miR-742-3p
- mmu-miR-7b-5p
- mmu-miR-9-5p
